ISOPROPYL ALCOHOL
Homo sapiens, Probes & Drugs

Targets (8):
- ALDH1A1 (aldehyde dehydrogenase 1 family member A1): biochemical pActivity 4.4
- GCH1 (GTP cyclohydrolase 1): inhibitor
- HMOX1 (heme oxygenase 1): inhibitor
- LMNA (lamin A/C): biochemical pActivity 5.95
- NOS3 (nitric oxide synthase 3): inhibitor
- NR1H2 (nuclear receptor subfamily 1 group H member 2): inhibitor
- PLA2G2A (phospholipase A2 group IIA): inhibitor
- TNF (tumor necrosis factor): inhibitor
